TLN2
Homo sapiens, miEAA, miRTarBase mature

microRNAs (19):
- hsa-miR-1285-3p
- hsa-miR-132-3p
- hsa-miR-194-5p
- hsa-miR-25-5p
- hsa-miR-3187-5p
- hsa-miR-378g
- hsa-miR-4314
- hsa-miR-4328
- hsa-miR-4486
- hsa-miR-4640-5p
- hsa-miR-4726-5p
- hsa-miR-5189-5p
- hsa-miR-612
- hsa-miR-6508-3p
- hsa-miR-658
- hsa-miR-6758-5p
- hsa-miR-6804-5p
- hsa-miR-6856-5p
- hsa-miR-6860
